# somatic cell dna recombination

Organism: Homo sapiens
Source: Harmonizome dataset GO Biological Process Annotations 2015
Set type: biological process

Recombination occurring within or between DNA molecules in somatic cells. (Gene Ontology, GO_0016444)

Genes (35):
BCL11B EXOSC6 ERCC1 DCLRE1C RNF168 SWAP70 XRCC6 NBN ATM LIG4 MSH2 UNG MSH6 BATF RNF8 DCAF1 HSPD1 RAG2 PRKDC CD40LG RAG1 LIG3 LIG1 TCF7 PMS2
MLH1 HMGB1 MSH3 EXOSC3 TCF3 EXO1 XRCC4 HMGB2 LEF1 AICDA

Link: http://amigo.geneontology.org/amigo/term/GO:0016444
